NAD(P)HX epimerase activity
Drosophila melanogaster, Gene Ontology annotations

Catalysis of the reactions: (6R)-NADHX = (6S)-NADHX and (6R)-NADPHX = (6S)-NADPHX.

Identifier: GO:0052856
Parent terms: is a racemase and epimerase activity
Aspect: molecular function
Evidence codes: IBA biological aspect of ancestor; IEA electronic annotation; ISS sequence or structural similarity

Genes annotated directly (1):
- Naxe (NAD(P)HX epimerase): enables, IEA; ISS; IBA
